# FLJ27365

Organism: Homo sapiens
Source: miEAA, NPInter mature

microRNAs (6):
- hsa-miR-300
- hsa-miR-3184-5p
- hsa-miR-381-3p
- hsa-miR-423-3p
- hsa-miR-873-5p
- hsa-miR-874-3p
